GO0008033 trna processing
Mus musculus, miEAA, miRWalk GO mature

microRNAs (9):
mmu-miR-124-3p, mmu-miR-125b-5p, mmu-miR-149-5p, mmu-miR-15a-5p, mmu-miR-34b-5p, mmu-miR-425-5p, mmu-miR-758-3p, mmu-miR-7b-5p, mmu-miR-9-5p
